MBD2 (methyl-CpG binding domain protein 2)
Homo sapiens, ChEA3 tissue library, brain

Content: genes co-expressed with the factor in samples of this tissue

Co-expressed genes (300):
MBNL1 TACC1 TAP2 CTSZ LMO7 MAP3K5 KCNMA1 PRKAR1A RNF11 CAVIN1 ESYT2 UHMK1 ASPH SLC1A1 PTPN11 RAB27B LAMP1 TGFBR2 JADE2 FURIN PKM EHBP1L1 PRKACB PLP2 BHLHE40
NCEH1 CRIM1 NR3C1 CLIP4 MAPK1 HCG4P7 ITPR3 AKAP11 OPTN EFR3A RPS6KA4 ZBTB38 ACSL5 SQOR ACTN4 SRGN MYOF ABHD2 PIEZO1 GPD2 MBNL2 TCIRG1 IRAK1 GLS ME1
FOSL2 PREPL SQSTM1 SPTBN1 GABRA4 PPP2CA BTBD1 ZDHHC23 IL6ST PERM1 MTPN TGOLN2 RP11-252A24.8 KLF9 PFKP PPP3R1 MFSD6 CDC50A NIBAN2 PVR ITGAV ITGA3 GUCY1B1 MICAL2 ELL2
NALCN JAKMIP1 NOMO1 ANXA11 RTN4 HHEX ITPR1 DOCK9 NR3C2 SCN2A SERINC3 ARHGAP20 MYH9 STXBP5 FAM199X C1QL3 MYRIP EPAS1 NDFIP2 HEXB AL589743.1 CAPN2 LPGAT1 DYNLT3 KCNQ5
ATP2A2 CREBL2 MYO5A CTSA CADM2 IDS CAV1 PSD3 NPTN ATP2B1 STRN ARHGEF12 ST8SIA3 SGIP1 GRM5 TAGLN2 NAPB EPS15 S100A6 DNAJC6 YWHAB NTN4 DLG2 QSOX1 SH3KBP1
BLTP2 FRMPD4 ACTN1 ABLIM3 GUCY1A2 AHNAK ANXA6 MAN1A1 COPZ2 EIF4G1 PPP3CB ENPP5 RAB3C CLIC4 HLF ADGRF5 YWHAG TMTC1 PTPRJ TPD52 RAP2A DNAJC5 RAC2 RNF6 C11orf87
ALCAM PRNP TMOD2 SLC4A10 OAT NFE2L1 REPS2 RGS7 HK1 EPDR1 RGS4 RAB11FIP5 NR1D2 LONRF2 PCDH1 RYR2 DKK3 CPEB3 SLC8A1 TLN1 OGFRL1 AP2M1 KCNH1 HIVEP2 ATP2C1
ADAM22 BHLHE41 RAB6A PLXND1 CHIC1 AK5 SGPP1 NDFIP1 CNTN1 CMAHP CCDC85A PLPPR4 XK TMCO4 BEND6 CLUH LGALS1 NAP1L2 DCAF6 SMARCA2 UBQLN1 SYNJ2 PEX5L CALM1 ATXN1
SETD7 PSAP STYK1 MAFK SLC2A13 EPSTI1 GABRB2 SPOCK3 ATP1A1 KRT222 AHCYL1 PTPRM PRKCB LRRK2 GABRG1 TICAM1 APBB1IP PPP6R1 CTSD CYLD ZMYND11 TGFB1 NOMO2 ARHGEF2 S100A11
RIMS1 ATP8A1 TRIM44 SDC4 CDK14 MAP7 APLP2 TLCD4 SGMS2 CPEB2 NCKAP1 HLA-A CDYL2 FAM3C S100A16 RTN3 PALM2AKAP2 EDIL3 SLC16A3 SORL1 GABRG2 EHD2 ARHGDIA ARPP19 IGIP
PTPRB NEK7 ATP6V1C1 ZNF365 GABARAPL1 KCNA2 ARFGEF3 KCNA4 SV2B GLUD1 MPRIP STS EPB41L4B KCNAB1 MCTP1 DNM3 PLEC GAD2 ANKRD52 NSF RRBP1 NFAT5 MXRA7 AC000041.8 DDR2
STXBP5L CDK17 CLCN4 MINK1 DOCK4 LMBRD2 FOSL1 ERICH3 MFAP3L SPARCL1 RAPGEF4 SERINC1 VPS13D AC005943.2 SERPINE2 RP11-350J20.9 UBR3 CHPF2 DOCK3 DGKI PDE8B B4GALT6 ABCG2 SYT16 GABRA2
